Organism: Homo sapiens
Source: PTMsigDB
Category: kinase substrate sites from in vitro kinase-to-phosphosite screens

Substrates and sites (46):
- ANXA2 (annexin A2): Y30
- CCDC6 (coiled-coil domain containing 6): Y134
- CDC5L (cell division cycle 5 like): Y511
- CDK11B (cyclin dependent kinase 11B): Y449
- CTH (cystathionine gamma-lyase): Y60
- CTNND1 (catenin delta 1): Y257
- DDR2 (discoidin domain receptor tyrosine kinase 2): Y481
- DSC2 (desmocollin 2): Y853
- DYNC1LI2 (dynein cytoplasmic 1 light intermediate chain 2): Y107
- EAPP (E2F associated phosphoprotein): Y106
- EEF1AKMT4 (EEF1A lysine methyltransferase 4): Y25
- EIF4A3 (eukaryotic translation initiation factor 4A3): Y155
- FASN (fatty acid synthase): Y2454
- FLNA (filamin A): Y373
- G6PD (glucose-6-phosphate dehydrogenase): Y112
- GBE1 (1,4-alpha-glucan branching enzyme 1): Y200
- GSK3A (glycogen synthase kinase 3 alpha): Y279
- HNRNPK (heterogeneous nuclear ribonucleoprotein K): Y256
- HNRNPL (heterogeneous nuclear ribonucleoprotein L): Y92
- IK (IK cytokine): Y114
- LRBA (LPS responsive beige-like anchor protein): Y1110
- MATR3 (matrin 3): Y250
- MCM5 (minichromosome maintenance complex component 5): Y11
- MSH2 (mutS homolog 2): Y172
- NBN (nibrin): Y679
- NELFE (negative elongation factor complex member E): Y367
- PABPC1 (poly(A) binding protein cytoplasmic 1): Y297
- PALLD (palladin, cytoskeletal associated protein): Y1348
- PARD3 (par-3 family cell polarity regulator): Y1043
- PGRMC1 (progesterone receptor membrane component 1): Y180
- PGRMC2 (progesterone receptor membrane component 2): Y210
- PLCG1 (phospholipase C gamma 1): Y775
- PLEC (plectin): Y3225
- PNP (purine nucleoside phosphorylase): Y249
- PPIP5K1 (diphosphoinositol pentakisphosphate kinase 1): Y267
- PRKDC (protein kinase, DNA-activated, catalytic subunit): Y2936
- PRRC2B (proline rich coiled-coil 2B): Y1141
- RAB7A (RAB7A, member RAS oncogene family): Y183
- RBCK1 (RANBP2-type and C3HC4-type zinc finger containing 1): Y220
- RRM1 (ribonucleotide reductase catalytic subunit M1): Y232
- SEC16A (SEC16 homolog A, endoplasmic reticulum export factor): Y1161
- SF3A3 (splicing factor 3a subunit 3): Y479
- SHMT2 (serine hydroxymethyltransferase 2): Y207
- TAGLN2 (transgelin 2): Y8
- TBL1XR1 (TBL1X/Y related 1): Y446
- UFD1 (ubiquitin recognition factor in ER associated degradation 1): Y261

Kinase: EPHA6 (EPH receptor A6)
